Organism: Homo sapiens
Source: Harmonizome
Significance values for all gene-SNP pairs testing likelihood that SNP affects gene expression

chr2_99108562_C_T_b38: LIPT1
  SNP on Chromosome 2 (Genotype Tissue Expression, rs4340581)
chr17_82689618_G_A_b38: RAB40B
  SNP on Chromosome 17 (Genotype Tissue Expression, rs2244094)
chr1_21443542_C_T_b38: NBPF3
  SNP on Chromosome 1 (Genotype Tissue Expression, rs10916993)
chr8_144416618_C_T_b38: SLC39A4
  SNP on Chromosome 8 (Genotype Tissue Expression, rs2280838)
chr2_112431341_C_T_b38: RGPD8
  SNP on Chromosome 2 (Genotype Tissue Expression, rs34510112)
chr4_126451_T_C_b38: ZNF718
  SNP on Chromosome 4 (Genotype Tissue Expression, rs6841571)
chr18_698024_G_A_b38: ENOSF1
  SNP on Chromosome 18 (Genotype Tissue Expression, rs6506450)
chr11_74778024_C_T_b38: XRRA1
  SNP on Chromosome 11 (Genotype Tissue Expression, rs12576129)
chr7_64951783_TC_T_b38: ERV3-1
  SNP on Chromosome 7 (Genotype Tissue Expression, rs35964212)
chr2_29064842_C_T_b38: PCARE
  SNP on Chromosome 2 (Genotype Tissue Expression, rs10182566)
chr7_7201668_A_G_b38: C1GALT1
  SNP on Chromosome 7 (Genotype Tissue Expression, rs4724960)
chr1_202812616_G_C_b38: KDM5B
  SNP on Chromosome 1 (Genotype Tissue Expression, rs67437898)
chr2_55360802_C_T_b38: CCDC88A
  SNP on Chromosome 2 (Genotype Tissue Expression, rs7582580)
chr2_238909283_C_T_b38: TWIST2
  SNP on Chromosome 2 (Genotype Tissue Expression, rs982756750)
chr2_670125_C_T_b38: TMEM18
  SNP on Chromosome 2 (Genotype Tissue Expression, rs73153245)
chr11_112743473_G_A_b38: NCAM1
  SNP on Chromosome 11 (Genotype Tissue Expression, rs11214338)
chr7_23595366_G_A_b38: CCDC126
  SNP on Chromosome 7 (Genotype Tissue Expression, rs35121828)
chr11_833200_GC_G_b38: CD151
  SNP on Chromosome 11 (Genotype Tissue Expression, rs767710134)
chr2_24860441_T_C_b38: ADCY8
  SNP on Chromosome 2 (Genotype Tissue Expression, rs7576788)
chr2_97564914_T_C_b38: ANKRD36B
  SNP on Chromosome 2 (Genotype Tissue Expression, rs6542896)
chr2_85560218_C_T_b38: VAMP8, GGCX
  SNP on Chromosome 2 (Genotype Tissue Expression, rs12714145)
chr19_15682425_C_T_b38: CYP4F12
  SNP on Chromosome 19 (Genotype Tissue Expression, rs2285888)
chr17_75952964_C_T_b38: FBF1
  SNP on Chromosome 17 (Genotype Tissue Expression, rs2467099)
chr8_49112385_C_T_b38: PPDPFL
  SNP on Chromosome 8 (Genotype Tissue Expression, rs10504073)
chr6_3264253_T_C_b38: PSMG4
  SNP on Chromosome 6 (Genotype Tissue Expression, rs4959786)
chr7_121862829_AC_A_b38: PTPRZ1
  SNP on Chromosome 7 (Genotype Tissue Expression, rs67375952)
chr11_19730438_T_C_b38: NAV2
  SNP on Chromosome 11 (Genotype Tissue Expression, rs78897008)
chrX_56960448_C_T_b38: SPIN2B
  SNP on Chromosome X (Genotype Tissue Expression, rs4826339)
chr11_7347771_G_C_b38: SYT9
  SNP on Chromosome 11 (Genotype Tissue Expression, rs7934400)
chr2_85320253_C_G_b38: TGOLN2
  SNP on Chromosome 2 (Genotype Tissue Expression, rs7607284)

Collection: GTEx eQTL 2025
